GO term: regulation of microtubule cytoskeleton organization
Species: Xenopus laevis
Database: Gene Ontology annotations
Description: Any process that modulates the frequency, rate or extent of the formation, arrangement of constituent parts, or disassembly of cytoskeletal structures comprising microtubules and their associated proteins.
Identifier: GO:0070507
Synonyms: regulation of microtubule cytoskeleton organisation; regulation of microtubule dynamics
Parent terms: is a regulation of microtubule-based process; is a regulation of cytoskeleton organization
Regulates: regulates microtubule cytoskeleton organization
Child terms with annotated genes: regulation of microtubule polymerization or depolymerization (26); regulation of spindle organization (7)
Aspect: biological process
Evidence codes: IEA electronic annotation

Genes annotated directly: acts upstream of or within, IEA (4):
itf54.S, cep70.L, atat1.S, itf54.L

Further genes annotated to more specific terms (33):
- apc.L (adenomatous polyposis coli L homeolog)
- bora.S (bora, aurora kinase A activator S homeolog)
- camsap1.S (calmodulin regulated spectrin associated protein 1 S homeolog)
- clasp1.L (cytoplasmic linker associated protein 1 L homeolog)
- clasp1.S (cytoplasmic linker associated protein 1 S homeolog)
- dctn1.L (dynactin subunit 1 L homeolog)
- dph2.L (diphthamide biosynthesis 2 L homeolog)
- drg1.L (developmentally regulated GTP binding protein 1 L homeolog)
- fgf13.L (fibroblast growth factor 13 L homeolog)
- gnai1.S (guanine nucleotide binding protein (G protein), alpha inhibiting activity polypeptide 1 S homeolog)
- haus2.L (HAUS augmin like complex subunit 2 L homeolog)
- haus3l.L (HAUS augmin like complex subunit 3 like L homeolog)
- haus4.L (HAUS augmin like complex subunit 4 L homeolog)
- haus5.L (HAUS augmin like complex subunit 5 L homeolog)
- haus6.L (HAUS augmin like complex subunit 6 L homeolog)
- haus7.S (HAUS augmin like complex subunit 7 S homeolog)
- haus8.L (HAUS augmin like complex subunit 8 L homeolog)
- ska3.L (spindle and kinetochore associated complex subunit 3 L homeolog)
- spast.L (spastin L homeolog)
- spast.S (spastin S homeolog)
- spef1.S (sperm flagellar 1 S homeolog)
- stmn1.L (stathmin 1 L homeolog)
- stmn1.S (stathmin 1 S homeolog)
- stmn2.L (stathmin 2 L homeolog)
- stmn2.S (stathmin 2 S homeolog)
- stmn3.L (stathmin 3 L homeolog)
- stmn3.S (stathmin 3 S homeolog)
- stmn4.L (stathmin 4 L homeolog)
- stmn4.S (stathmin 4 S homeolog)
- tbcd.L (tubulin folding cofactor D L homeolog)
- tpr.S (translocated promoter region, nuclear basket protein S homeolog)
- tpx2.L (TPX2, microtubule-associated L homeolog)
- tpx2.S (TPX2, microtubule-associated S homeolog)
